GO term: pyruvate dehydrogenase (acetyl-transferring) kinase activity
Species: Aspergillus nidulans FGSC A4
Database: Gene Ontology annotations
Description: Catalysis of the reaction: ATP + L-seryl-[pyruvate dehydrogenase E1 alpha subunit] = ADP + H+ + O-phospho-L-seryl-[pyruvate dehydrogenase E1 alpha subunit].
Identifier: GO:0004740
Parent terms: is a protein serine/threonine kinase activity
Aspect: molecular function
Evidence codes: IBA biological aspect of ancestor; IEA electronic annotation

Genes annotated directly (3):
- ANIA_06207 (protein pkpC): enables, IBA; IEA
- ANIA_09461 (protein kinase pkpB): enables, IBA; IEA
- ANIA_10800 (alpha-ketoacid dehydrogenase kinase family protein): enables, IBA
